PLPPR2 (Homo sapiens): relations recorded in MSigDB transcription factor motif sets

PLPPR2 has its expression controlled by ESRRA; FOXQ1; MAFG; MEIS1; NFE2L1; POU2F1; SP1.